# Ectopic posterior pituitary

Organism: Homo sapiens
Source: Enrichr library DisGeNET
Set type: genes associated with a disease
Resource: https://www.disgenet.org

Genes (10):
- CDON (cell adhesion associated, oncogene regulated)
- GLI2 (GLI family zinc finger 2)
- GPR161 (G protein-coupled receptor 161)
- HESX1 (HESX homeobox 1)
- LHX4 (LIM homeobox 4)
- OTX2 (orthodenticle homeobox 2)
- PROKR2 (prokineticin receptor 2)
- ROBO1 (roundabout guidance receptor 1)
- TBX3 (T-box transcription factor 3)
- WDR11 (WD repeat domain 11)
